Gene list: regulation of RNA splicing
Species: Homo sapiens
Database: Harmonizome dataset GO Biological Process Annotations 2023
Description: Any process that modulates the frequency, rate or extent of RNA splicing, the process of removing sections of the primary RNA transcript to remove sequences not present in the mature form of the RNA and joining the remaining sections to form the mature form of the RNA. (Gene Ontology, GO_0043484)
Link: http://amigo.geneontology.org/amigo/term/GO_0043484
Set type: biological process
Association: gene-biological process associations from curated gene annotations
Measurement: association by literature curation

Genes (103):
- AFF2 (ALF transcription elongation factor 2)
- AHNAK (AHNAK nucleoprotein)
- AHNAK2 (AHNAK nucleoprotein 2)
- AKAP17A (A-kinase anchoring protein 17A)
- ATXN7 (ataxin 7)
- ATXN7L3 (ataxin 7 like 3)
- BRDT (bromodomain testis associated)
- CCNL2 (cyclin L2)
- CELF1 (CUGBP Elav-like family member 1)
- CLK1 (CDC like kinase 1)
- CLK2 (CDC like kinase 2)
- CLK3 (CDC like kinase 3)
- CLK4 (CDC like kinase 4)
- CWC22 (CWC22 spliceosome associated protein)
- DYRK1A (dual specificity tyrosine phosphorylation regulated kinase 1A)
- ENY2 (ENY2 transcription and export complex 2 subunit)
- ERN1 (endoplasmic reticulum to nucleus signaling 1)
- ESRP1 (epithelial splicing regulatory protein 1)
- ESRP2 (epithelial splicing regulatory protein 2)
- FAM50A (family with sequence similarity 50 member A)
- FASTK (Fas activated serine/threonine kinase)
- FUS (FUS DNA/RNA binding protein)
- GRSF1 (G-rich RNA sequence binding factor 1)
- HABP4 (hyaluronan binding protein 4)
- HNRNPA1 (heterogeneous nuclear ribonucleoprotein A1)
- HNRNPF (heterogeneous nuclear ribonucleoprotein F)
- HNRNPH1 (heterogeneous nuclear ribonucleoprotein H1)
- HNRNPH2 (heterogeneous nuclear ribonucleoprotein H2)
- HNRNPH3 (heterogeneous nuclear ribonucleoprotein H3)
- HNRNPK (heterogeneous nuclear ribonucleoprotein K)
- HNRNPL (heterogeneous nuclear ribonucleoprotein L)
- HNRNPLL (heterogeneous nuclear ribonucleoprotein L like)
- HOXB-AS3 (HOXB cluster antisense RNA 3)
- HSPA1A (heat shock protein family A (Hsp70) member 1A)
- ILDR1 (immunoglobulin like domain containing receptor 1)
- ILDR2 (immunoglobulin like domain containing receptor 2)
- JMJD6 (jumonji domain containing 6, arginine demethylase and lysine hydroxylase)
- KAT2A (lysine acetyltransferase 2A)
- KAT2B (lysine acetyltransferase 2B)
- LARP7 (La ribonucleoprotein 7, transcriptional regulator)
- MBNL1 (muscleblind like splicing regulator 1)
- MBNL2 (muscleblind like splicing regulator 2)
- MBNL3 (muscleblind like splicing regulator 3)
- MCM2 (minichromosome maintenance complex component 2)
- METTL16 (methyltransferase 16, RNA N6-adenosine)
- METTL4 (methyltransferase 4, N6-adenosine)
- MYOD1 (myogenic differentiation 1)
- NR5A1 (nuclear receptor subfamily 5 group A member 1)
- PIK3R1 (phosphoinositide-3-kinase regulatory subunit 1)
- POLR2A (RNA polymerase II subunit A)
- PQBP1 (polyglutamine binding protein 1)
- PRDX6 (peroxiredoxin 6)
- PTBP1 (polypyrimidine tract binding protein 1)
- PTBP2 (polypyrimidine tract binding protein 2)
- PTBP3 (polypyrimidine tract binding protein 3)
- QKI (QKI, KH domain containing RNA binding)
- RBM12 (RNA binding motif protein 12)
- RBM12B (RNA binding motif protein 12B)
- RBM20 (RNA binding motif protein 20)
- RBM22 (RNA binding motif protein 22)
- RBM23 (RNA binding motif protein 23)
- RBM38 (RNA binding motif protein 38)
- RBM39 (RNA binding motif protein 39)
- RBMY1A1 (RNA binding motif protein Y-linked family 1 member A1)
- RPS13 (ribosomal protein S13)
- RPS26 (ribosomal protein S26)
- RRP1B (ribosomal RNA processing 1B)
- SETX (senataxin)
- SF3B3 (splicing factor 3b subunit 3)
- SF3B5 (splicing factor 3b subunit 5)
- SGF29 (SAGA complex associated factor 29)
- SLC38A2 (solute carrier family 38 member 2)
- SNRNP70 (small nuclear ribonucleoprotein U1 subunit 70)
- SON (SON DNA and RNA binding protein)
- SRPK1 (SRSF protein kinase 1)
- SRPK2 (SRSF protein kinase 2)
- SRRM1 (serine and arginine repetitive matrix 1)
- SRRM4 (serine/arginine repetitive matrix 4)
- SRSF1 (serine and arginine rich splicing factor 1)
- SRSF10 (serine and arginine rich splicing factor 10)
- SRSF3 (serine and arginine rich splicing factor 3)
- SUPT20H (SPT20 homolog, SAGA complex component)
- SUPT3H (SPT3 homolog, SAGA and STAGA complex component)
- SUPT7L (SPT7 like, STAGA complex subunit gamma)
- TADA2B (transcriptional adaptor 2B)
- TADA3 (transcriptional adaptor 3)
- TAF10 (TATA-box binding protein associated factor 10)
- TAF12 (TATA-box binding protein associated factor 12)
- TAF5L (TATA-box binding protein associated factor 5 like)
- TAF6L (TATA-box binding protein associated factor 6 like)
- TAF9 (TATA-box binding protein associated factor 9)
- TIA1 (TIA1 cytotoxic granule associated RNA binding protein)
- TMBIM6 (transmembrane BAX inhibitor motif containing 6)
- TMEM98 (transmembrane protein 98)
- TRA2B (transformer 2 beta homolog)
- TRRAP (transformation/transcription domain associated protein)
- U2AF2 (U2 small nuclear RNA auxiliary factor 2)
- USP22 (ubiquitin specific peptidase 22)
- YTHDC1 (YTH N6-methyladenosine RNA binding protein C1)
- ZC3H10 (zinc finger CCCH-type containing 10)
- ZNF326 (zinc finger protein 326)
- ZNF638 (zinc finger protein 638)
- ZPR1 (ZPR1 zinc finger)
